Gene set: regulation of juvenile hormone biosynthetic process (GO:0007557)
Species: Drosophila melanogaster
Database: FlyEnrichr library GO Biological Process GeneRIF
Set type: genes linked to the term through PubMed papers that mention both

Genes (12):
- Cdc6 (Cell division cycle 6)
- Cyp6g2 (Cytochrome P450 6g2)
- Cyp6u1 (Cytochrome P450 6u1)
- Fs(2)Ket (Female sterile (2) Ketel)
- Hsp83 (Heat shock protein 83)
- Ilp1 (Insulin-like peptide 1)
- InR (Insulin-like receptor)
- jhamt (juvenile hormone acid methyltransferase)
- Met (Methoprene-tolerant)
- numb (numb)
- Nup358 (Nucleoporin 358kD)
- pon (partner of numb)
